Gene list: juice
Species: Homo sapiens
Database: Harmonizome dataset TISSUES Text-mining Tissue Protein Expression Evidence Scores
Description: The extractable fluid contents of cells or tissues. (BRENDA Tissue and Enzyme Source Ontology, BTO_0000659)
Set type: tissue
Association: protein-tissue associations from automated text-mining of biomedical literature
Measurement: association by text-mining

Genes (315):
CYP3A4, PPIG, BRIX1, SLCO2B1, MACF1, CYP2C9, CYP1A2, CCK, TARBP2, ABCB1, INS, CAT, TAS2R38, SOD2, PON1, PGA3, PGA4, MGAM, PON2, TAS2R19, CRP, CYP1A1, GPX5, GPX1, GPX4,
GAST, CSN1S1, CYP2D7, CYP2D6, ALB, NOCT, APOB, REG1B, IAH1, CAPSL, WAC, REG1A, CYP2C19, CYP2E1, GSTA3, GSTA4, GSTA2, GSTA1, GPD1, TAS2R5, ZFTRAF1, GSR, TAS2R3, TAS2R4, DPCD,
ATP12A, ATP4A, PPAN, CLPS, F2, ALPG, ALPL, ALPP, GOT1, GUSB, PSMG4, CS, HP, UQCR10, GFI1, GOT2, ARAF, CYP2A6, HPR, PNLIP, SPINK1, REG3A, TMPRSS15, SULT1A3, SLCO1B1,
PPY, NOS3, ARHGAP5, TRDN, HACL2, PKDCC, SGPL1, LDHAL6A, SLC7A5P2, CYP2C8, COG2, PSMB1, CD79A, AGPS, CTRB2, MMD, KYAT3, HMGCR, CTRB1, TAS2R16, SUOX, UGT1A7, ARSH, GSTP1, NUTF2,
UGT1A10, UGT1A8, UGT1A5, UGT1A4, DECR1, KRT24, ARHGAP44, SCX, TYR, HADH, ACE, UGT1A9, FTL, TSPO, HADHA, CYP2B6, FTH1, GGH, GPANK1, EFS, ERBB2, PATE1, CYP4V2, LEP, CASP3,
SPTA1, PTH, UCHL3, UGT1A1, CELA3B, SULT1A1, BCO2, PKD1L3, RAPGEF1, MLX, PEX12, APOA1, SULT1C2, GGT1, LDHB, TCL1B, SKAP2, LTF, CELA3A, DNAJC16, TF, GCG, FCGR1BP, GALP, CTSB,
SULT1A4, NMRK2, PPA2, SLC45A2, SHE, GSTT4, LDHA, GSTT1, PSMB6, PAX7, AKR7A2, HCCAT5, APLF, LPA, IGF2-AS, LYZ, VCAM1, SLC25A29, GML, TRIM37, PGC, ENDOU, AHR, SLC26A6, SST,
ACER3, MAF1, P4HTM, CCKAR, STK11, ITGA2, PRSS3, ICAM1, GHRL, RASA1, UGT1A6, SRMS, PLA2G1B, TP63, MB, PER3, PRRC2A, RBPJL, PER2, CYP1B1, PCK2, GAPDH, FOXL2, GSTM2, ZNHIT2,
SEMA6C, GDA, PCK1, APOBEC3A, CELA1, UGT1A3, HAS1, MRPS7, GPX3, ZBTB17, MLN, SLK, SLCO4A1, NQO1, ALDH2, IL6, CMC1, NUDT3, AGK, TGM6, SLCO1C1, TNF, CPB1, NAT2, LPP,
GPR3, KMT2A, GRP, GSTM1, MAPK1IP1L, NUF2, TIPARP, APOE, ACO2, ADH1B, GP2, ADH5, MGP, AKT1, CYP3A5, HES7, GOT1L1, CABP1, VILL, CIMIP1, APOBEC3B, PRSS58, CBLIF, RUNX1T1, PTPRM,
LCN2, KRAS, COL4A4, REN, TUBE1, HGS, SUMF2, APOA2, MN1, KLK15, LGALS1, A1BG, RCN1, CBS, PTGS2, ANXA5, CGA, ZMYND10, TSKU, CRX, REXO2, SMPD1, SPEN, CLDN2, SCG5,
ALS2, IL1B, TMEM51, CYP2J2, SIAE, HDX, CERK, SLC43A2, NARS1, CDK6, KLK3, RFC4, SIRT2, BCHE, DAO, SYT2, SFTPA1, GPT2, OR2AG1, HNRNPU, ST3GAL4, SAMHD1, IL4I1, PEG10, C1QTNF5,
SRCIN1, CRYGD, MCM8, SLC6A6, DDX21, PLOD1, GPT, NONO, PCSK7, TOB1, XRCC1, CYLD, EPHA4, ETV3, PPT1
